CEBPB (CCAAT enhancer binding protein beta)
Homo sapiens, ChEA3 tissue library, lung

Content: genes co-expressed with the factor in samples of this tissue

Co-expressed genes (300):
POR, UNC93B1, RARA, MCOLN1, SLC7A7, SPI1, GRINA, OSCAR, NR1H2, GAA, BCL3, TREM1, CXCL16, TMEM127, AP5B1, ARRB2, BRI3, IRS2, AGPAT2, NFKB2, OPN3, ARL8A, FAM89A, TOM1, AVPI1,
RIN3, RAB20, SLC3A2, BHLHE41, EFHD2, TLNRD1, SLC11A1, SPG21, RNF130, MARCO, JUND, CEBPD, ITPK1, UBE2E2, EMILIN2, TNFRSF1A, FMNL1, CST3, HCK, SDSL, ATP6AP1, CLCN7, PILRA, HEXB, PCOLCE2,
SLC43A2, NR1H3, SPATA2L, TSPO, TYROBP, RBP4, CREG1, UBALD1, SDF2L1, FBP1, SECTM1, NFKBIE, ACOT2, C1QA, FGR, PIM3, ALAS1, RNH1, SQSTM1, MGAT1, OGFR, FTL, ABCG1, SLC15A3, SIRPA,
AIFM2, DNASE2, ELL, CYP27A1, C1QB, IFNGR2, C5AR1, SLC45A4, CTSD, CD300LF, TP53I13, STAC, CSTB, SIRPB1, IER5, MAN2B1, TDP2, ACADS, CYBA, ANTKMT, RHBDF2, PPARG, RNF19B, NCF2, BCL2A1,
NMB, SLC66A2, LILRB3, ITPRIP, SEPHS2, RELB, BLVRB, RNPEPL1, MAP3K8, NUCB1, JUNB, OLR1, ZC3H12A, FTH1, DDIT3, ALOX5, ECI1, CTDNEP1, SLC49A3, ATP6V0C, PEPD, TCIRG1, GRN, PPP1R15A, SLC2A6,
CARD9, NFIL3, TGIF1, NFKBIB, HSD17B14, ACSL1, TICAM1, ESRRA, CTSL, LONP1, CSRNP1, IER5L, AQP9, METRNL, HK3, CHST13, THEMIS2, H1-10, METTL25B, CD300C, MAFK, MAFB, NR0B1, MIDN, DDRGK1,
VEGFB, FPR2, MS4A4A, PLBD1, MPND, DNAJB9, ZBTB7A, SELENOS, RNPEP, C1orf122, LDHD, FCGRT, SNX10, CD68, IRF5, GCHFR, GLTPD2, C1QC, HEXA, HS1BP3, APOBR, SLC31A2, RELT, RNF126, SPSB2,
C1orf162, TMEM150B, TYMP, FABP4, ZNF865, TGFB1, ZMYND15, RBCK1, RAB5IF, FBXL15, GJD3, VAT1, FPR1, GRB2, JOSD1, THBD, ANPEP, RRAGD, PRMT2IP, ADAMTSL4, SRXN1, C3AR1, PITPNA, GPD1, SH2B2,
CTDP1, NCF1C, SLC16A5, MAFG, CAPG, DENND5A, IFI30, ARRDC2, NCF1, OSGIN2, TLR8, G6PD, ZC3H3, CEBPA, LAIR1, TNFSF12, IQSEC1, LYN, PLK3, S100A11, IER3, FRAT1, ADPGK, NAMPTP1, RNF10,
MAP2K1, IDUA, WDR81, TSPAN4, TMEM259, CD86, PI4K2A, VPS37C, CFD, PCK2, RAB5C, TXNDC11, LTBR, CH25H, GADD45B, APOC1, PSAP, FDX1, IL1RN, STX5, ATG2A, PIK3AP1, FABP3, HSD3B7, ENDOG,
HLA-DRB3, SLC26A11, ITGAX, CCL20, NCF4, PLIN2, OSGIN1, NFKBID, MFSD12, DHDH, ZNF524, SLC29A3, ZNF628, ALDH2, RIPK2, VSIG4, TREM2, TNFSF12-TNFSF13, NAMPT, MIIP, CHPT1, ARL11, ALOX5AP, BBC3, NUDT18,
CLEC4E, NUAK2, EDEM2, ZNF787, NPEPL1, SOAT1, TSKU, AP5Z1, LIPN, TRABD, VAC14, HMOX1, PHLDA3, GRAMD1A, MCEMP1, PWWP2B, GTPBP6, UBTD1, NCF1B, SLC6A6, IL3RA, MANF, CSF2RB, RETN, RELA
